Set: GOMF_ODORANT_BINDING
Species: Mus musculus
Database: MSigDB 2026.2.Mm, GO molecular function
Description: odorant binding
Exact source: GO:0005549

Members (247):
5430402E10Rik, Gm14743, Gm14744, Gm5938, Gm7609, Gucy2d, Lcn11, Lcn4, Mup1, Mup10, Mup11, Mup13, Mup14, Mup15, Mup17, Mup18, Mup2, Mup20, Mup21, Mup3, Mup4, Mup5, Mup6, Mup7, Mup8,
Obp1a, Obp1b, Obp2a, Obp2b, Or10aa1, Or10aa3, Or10j27, Or10j3, Or10j3b, Or10j7, Or10k2, Or12d12, Or12d13, Or12d15, Or12d17, Or12j2, Or12j3, Or12j4, Or12j5, Or13a1, Or13g1, Or1r1, Or2c1, Or2j6, Or4e1,
Or4e2, Or5an1, Or5an10, Or5an11, Or5an1b, Or5an1c, Or5an9, Or5ar1, Or5d18, Or5d47, Or6k14, Or6k2, Or6k4, Or6k6, Or6n2, Pbsn, V1ra8, Vmn1r1, Vmn1r10, Vmn1r101, Vmn1r103, Vmn1r104, Vmn1r112, Vmn1r113, Vmn1r114,
Vmn1r115, Vmn1r116, Vmn1r117, Vmn1r118, Vmn1r119, Vmn1r12, Vmn1r120, Vmn1r121, Vmn1r122, Vmn1r123, Vmn1r124, Vmn1r125, Vmn1r126, Vmn1r127, Vmn1r128, Vmn1r129, Vmn1r13, Vmn1r14, Vmn1r142, Vmn1r149, Vmn1r151, Vmn1r152, Vmn1r157, Vmn1r158, Vmn1r159,
Vmn1r16, Vmn1r160, Vmn1r167, Vmn1r168, Vmn1r169, Vmn1r17, Vmn1r170, Vmn1r173, Vmn1r174, Vmn1r175, Vmn1r176, Vmn1r177, Vmn1r178, Vmn1r179, Vmn1r18, Vmn1r183, Vmn1r184, Vmn1r185, Vmn1r188, Vmn1r189, Vmn1r19, Vmn1r191, Vmn1r192, Vmn1r193, Vmn1r194,
Vmn1r195, Vmn1r196, Vmn1r197, Vmn1r198, Vmn1r199, Vmn1r2, Vmn1r20, Vmn1r200, Vmn1r201, Vmn1r202, Vmn1r203, Vmn1r204, Vmn1r205, Vmn1r206, Vmn1r207, Vmn1r208, Vmn1r209, Vmn1r21, Vmn1r210, Vmn1r211, Vmn1r212, Vmn1r213, Vmn1r214, Vmn1r215, Vmn1r217,
Vmn1r218, Vmn1r219, Vmn1r22, Vmn1r220, Vmn1r221, Vmn1r222, Vmn1r223, Vmn1r224, Vmn1r225, Vmn1r226, Vmn1r227, Vmn1r228, Vmn1r229, Vmn1r23, Vmn1r230, Vmn1r231, Vmn1r232, Vmn1r233, Vmn1r234, Vmn1r235, Vmn1r236, Vmn1r237, Vmn1r238, Vmn1r24, Vmn1r25,
Vmn1r257, Vmn1r26, Vmn1r27, Vmn1r28, Vmn1r29, Vmn1r3, Vmn1r30, Vmn1r31, Vmn1r32, Vmn1r33, Vmn1r34, Vmn1r35, Vmn1r36, Vmn1r37, Vmn1r38, Vmn1r39, Vmn1r4, Vmn1r40, Vmn1r41, Vmn1r42, Vmn1r43, Vmn1r44, Vmn1r45, Vmn1r46, Vmn1r47,
Vmn1r48, Vmn1r49, Vmn1r5, Vmn1r50, Vmn1r51, Vmn1r52, Vmn1r53, Vmn1r54, Vmn1r55, Vmn1r57, Vmn1r58, Vmn1r59, Vmn1r6, Vmn1r60, Vmn1r61, Vmn1r62, Vmn1r64, Vmn1r66, Vmn1r67, Vmn1r68, Vmn1r69, Vmn1r7, Vmn1r70, Vmn1r71, Vmn1r72,
Vmn1r73, Vmn1r74, Vmn1r75, Vmn1r76, Vmn1r77, Vmn1r78, Vmn1r79, Vmn1r8, Vmn1r80, Vmn1r81, Vmn1r82, Vmn1r83, Vmn1r84, Vmn1r85, Vmn1r86, Vmn1r87, Vmn1r88, Vmn1r89, Vmn1r9, Vmn1r90, Vmn1r91, Vmn1r94
